# Ventricular Dysfunction, Right

Organism: Homo sapiens
Source: Harmonizome dataset CTD Gene-Disease Associations
Set type: disease
Association: gene-disease associations by manual literature curation
Measurement: association by literature curation

Genes (8):
NPPB NPPA SLC22A1 NOS2 EDN1 AGT FASLG RYR2

Link: http://ctdbase.org/detail.go?type=disease&acc=MESH:D018497
